# periventricular stratum of p3ZL

Organism: Mus musculus
Source: Enrichr library Allen Brain Atlas
Set type: genes expressed above or below the brain average in a brain structure
Resource: http://www.brain-map.org/

Up-regulated or higher (301):
Arhgap19, Gpr4, Dynlrb1, Donson, Tnnt1, Gpld1, Prpf4, Ccdc180, Mapk15, Canx, Tpd52l1, Chst10, Nipal3, Epm2aip1, Atoh1, C1ORF95, Tln2, Kcnc2, Bex4, Aida, Frmpd2, Rreb1, Serinc4, Erp29, Prkch,
Fgfr3, Cd200, Ucn3, Gpx3, Tox, Caprin2, Ptges3l, Gnai2, L1cam, CYP2J2, Adra2b, Mdc1, Mmp20, Sema6c, Dync2h1, Aoah, Krt8, Tnrc6a, Baiap3, Plekhg1, Slc13a1, Rgma, Marco, Pde6h, Ednra,
Nktr, Pak1ip1, Ddx55, Polk, Gpr50, Mzf1, Grik1, Prmt2, C17ORF80, Tro, Cnn2, Grid2ip, Scg2, Th, Zcchc12, Otp, Cybb, Vangl1, Fign, Psmc3, Siglecl1, Aldh4a1, Esr2, AW554918, Acadsb,
Tmem41a, Sema4g, Kcnip4, Med12l, Tcf7l2, Gap43, Ece2, Dcaf7, Fah, Hcrt, Slitrk6, Slc13a5, Mesd, Pigv, Cd99l2, Tmpo, Ankrd34c, Slc33a2, Ybey, Galnt5, Rpl10, Tra2b, Col15a1, Il27ra, Gabrg1,
Sh3d19, Glipr2, Ecel1, DEFB116, Tpo, Rab3c, Pfdn5, Spock3, Psme1, Aatf, Ankrd23, Tlr9, Traf3ip2, OR7A17, Napepld, Spint2, Angpt1, Laptm5, Eef1d, Lrtm2, Adgrg1, Vav1, Maob, Asl, Cr1l,
Cgref1, Amotl1, Zfp57, Arvcf, Grtp1, Fem1c, Got1l1, Ilk, Exoc3, Afp, Ankrd2, Scnn1a, Dlgap5, Spon1, Hyou1, Rcn1, Oxr1, Gpc1, Clcn5, Wdr6, Usp22, Thsd1, Tgds, Tox3, Obscn,
Hap1, Dlk1, Dync1li1, Shisa9, Clec1b, Ddhd1, Magel2, Tspan33, ZNF23, Zmym3, Eef1g, Apoa5, Timp3, Ints8, C20ORF194, Calcr, Ap1g2, Efcab9, Lrrc36, Ate1, Shc1, Cldn5, Ttll8, Slc5a9, Cspp1,
Lbx1, Pcdh17, Sim1, Ddah1, Pam, Fads2, Spag7, Slc37a1, Pmch, Srp72, Cdh24, Get1, Gps1, Retreg1, Dnajb9, Spag16, Gsk3b, Lrfn5, Rsbn1l, Ccdc136, Rfwd3, Gpr101, Adamts15, Axin2, Agrn,
Tex13b, Gpat3, Tecta, Ngb, Prkcd, Spcs2, Calb1, Ttc12, Evl, ZNF519, Mcfd2, Zswim2, Gpr153, Slc6a11, Calb2, Atp13a5, Fhl1, Abat, Snx29, Selp, Acap1, Bank1, Ntng1, Cert1, Agfg1,
Rest, Pdgfra, Rdh14, Ly96, Il13ra2, Amigo3, Ramp3, Avp, Qpctl, Rai14, Clmn, Cpne7, Cr2, Cbln4, St3gal4, Itih3, C16ORF52, Tmem183a, Atad5, Tkt, Prelid1, Smad5, Rcn2, Rimklb, Bub3,
Pdzk1, Nenf, Gnl3l, Abhd8, Gja1, Necab1, Ifit1, Sox2, Coro2a, Dpysl5, Rps8, Gabrq, Socs6, Rpn1, Mgat5b, Cacng4, Plxdc2, Fcrla, Oxt, Ctxn2, Huwe1, Nsfl1c, Dapl1, Pgrmc2, RSPH3,
C2ORF57, Sh3kbp1, Ern1, Cartpt, Cep295nl, Tm4sf20, Ppp2r5d, Tmx4, Fxyd6, Atp6ap1, Wsb1, Pspn, AKR1C4, Atp11b, Pcbp4, Pgrmc1, Lrrc15, Lef1, Stard4, Mark4, Slc29a1, Zfp423, Dnai3, C9ORF142, Fbxo10,
Gabrg3

Down-regulated or lower (300):
Mre11a, C16ORF78, ZNF559-ZNF177, Tgif1, Lin28a, Gpr143, Psenen, Crygd, Kif9, Cd40lg, Hpd, Plscr5, Cpa2, Psd4, Nr6a1, Tas1r2, Zfp422, Mageb18, Cfap70, Ly6g5c, Zbp1, SERHL2, Psmb10, Kcnc3, Tmem239,
Pf4, Tmem37, Med26, Tnni3k, Rpia, Polr2h, Grhpr, Ankle1, Clec5a, Atp8b3, Ttc9b, Uqcrq, Krt76, Ramac, Zbtb11, Mblac2, Thop1, Cd226, Lyl1, C17ORF97, Ubiad1, Acp3, Vma12, Ttn, Zfp672,
Cd7, S100a14, C17ORF104, Mrps6, Tmem135, Fbxo16, Tnni2, Arhgef19, Cyp27b1, Dhps, Mro, Chit1, Ranbp3, Rpf1, Taf5l, Zfp710, B3gnt3, Cby2, Septin6, Tmem60, Ms4a5, Hyal2, Carns1, Ccr8, Cenatac,
Ocstamp, Gprc6a, Zcwpw2, Mfsd8, Sclt1, Mtmr2, Harbi1, Ints6l, Taar2, Tfdp2, Hltf, Mzt1, Ints5, Rbpj, Sctr, Lamtor3, Tnfsf12, F2rl3, Dhdh, Ctbs, Gpr18, Pex26, Poldip2, Pofut1, Vwa3b,
Ankrd29, Mtpap, Ccdc93, Or1l8, Ccdc33, Sertad3, Foxred2, Rnf181, Hnf1b, Slc25a21, Mcts1, Ikzf5, C8b, C2ORF40, Napsa, Cyb5d2, Zc3hav1l, Prkd1, Tmem101, Zc3h4, Ankrd7, Clec12b, Adam11, Fbxo27, Bhmt,
Adam32, Ranbp6, Tomm40, Polr1f, Cdc45, Ipp, Gp9, Hspb1, Eif1ax, Lipc, Caln1, Pgap3, B3gat2, Tmem140, Il10ra, Gk, Def6, C8ORF58, Pdlim4, C10ORF107, Duoxa2, C12ORF42, Diaph1, Gpr174, Rangrf,
Spata3, Gprasp3, Nek3, Apobec2, Garin5b, Ttc16, Arl5b, Vnn1, Taf2, Pros1, Hmgcll1, Slc37a4, Osr1, Mrpl24, Cela2a, Mmp8, Pram1, Bzw2, Iqcg, Dusp29, Angptl1, Tut4, Actl7a, Ttc23, Prickle3,
Epha2, Rab33b, Gtf2e2, Agbl1, Pcgf3, Snx17, Zfp37, Acsm4, Tc2n, Asb10, Cfap251, Cln8, Scfd2, REN, Styk1, C2ORF76, Gna13, Spata18, Ube3b, Dolk, Ube2l6, Commd2, Lrp10, Hapln1, Rab4b,
Adamtsl5, SLC22A25, Or6b1, Ubac1, Satl1, Atp10b, Gfra4, Arhgap15, Itgb4, Itih1, Otor, Igfn1, Cd22, Ubxn11, Ttc22, Mamdc2, Spata1, Lrrn4, Alox12b, B3gnt4, Gcnt3, Tbc1d12, Hsd11b2, Rxfp4, KIAA1919,
Klb, Asgr1, Apoa4, Tecrl, Pno1, Phospho1, Fhip1a, Gk5, Mlxip, Zan, Myorg, C9ORF3, Arl6ip6, Barx1, Nufip1, Dio3, Adad1, Pigc, Mmp2, Magea10, Alg1, Gins3, Phlda2, Dnai1, Supt7l,
Exoc8, Omd, Pigo, Aifm1, FAM90A1, Kcnn1, Armc3, Neto2, Rbak, Gorab, Nqo2, Bcl2l15, Cpn2, Clcnka, Matcap1, Olfm4, LOC100129520, Klhl6, Bfsp1, Cdca2, Ldhc, Thap12, Arl13a, Apool, Mrpl41,
Upk1b, Chdh, KIAA0586, Sigmar1, Il33, C8a, Zfp580, Prkca, Tbc1d22a, Pskh1, Erich6b, Nmrk2, Ncapd2, Ppp1r14d, Ikzf2, Cenpo, Slc28a2, Rab32, Stab2, Rnf19a, P4ha3, Rasgef1c, Hmgcl, Pip, Slc7a2
